Gene list: regulation of backward locomotion (GO:0043058)
Species: Caenorhabditis elegans
Database: WormEnrichr library Coexpression Predicted GO Biological Process 2018
Set type: genes predicted for the term from their co-expression with genes already linked to it

Genes (200):
sng-1 cdk-14 F54C9.7 lron-14 tax-6 ptb-1 snn-1 dgk-1 abts-3 slo-1 cat-1 cal-4 jph-1 frm-3 daf-5 dop-5 ceh-24 ptl-1 F10E7.9 tbc-8 unc-2 unc-7 cab-1 npr-27 avr-14
stn-1 acr-12 clip-1 syg-1 kcc-2 ser-2 twnk-1 unc-31 ida-1 lim-4 unc-13 rab-3 sad-1 dlk-1 ckr-2 lin-2 trp-2 sol-1 amt-3 rbf-1 plc-1 hlh-30 pdfr-1 snt-4 dop-2
dyc-1 unc-18 snt-7 cdkl-1 dyn-1 plx-2 lgc-57 gar-2 mec-7 olrn-1 svh-5 egl-8 B0198.3 gbb-2 zag-1 trp-1 kin-29 tbc-16 pde-3 nca-2 ncx-4 cccp-1 acy-2 mapk-15 egl-19
unc-43 unc-8 tyra-3 egl-10 kin-1 scd-2 ckk-1 cmk-1 che-12 gpa-7 pde-1 aex-6 bug-1 mec-18 cpna-5 unc-14 exc-7 ptp-3 lgc-39 lgc-58 unc-86 cka-2 npr-18 unc-64 grk-2
mec-2 aat-5 sulp-1 unc-80 sta-1 unc-73 lin-14 unc-103 npr-16 lgc-55 gar-3 hif-1 unc-79 lgc-38 lgc-56 daf-37 glr-3 unc-41 npr-3 egl-30 mgl-2 tom-1 twk-43 egl-36 M03C11.1
glr-5 unc-58 jnk-1 egl-2 gnrr-4 madd-4 klu-1 cha-1 eat-4 cho-1 qui-1 glc-3 rimb-1 gbb-1 gpa-3 sem-4 unc-36 rga-6 lgc-46 feh-1 dop-1 saeg-1 glr-1 snf-11 unc-49
ubc-21 gpcp-1 unc-25 egl-21 tmc-1 mec-1 K09E9.4 snt-3 twk-29 lgc-4 atgp-1 marc-5 mgl-3 cpna-4 aex-3 tpa-1 acy-1 dop-3 zfh-2 camt-1 tag-180 trk-1 nlg-1 kin-2 unc-17
mec-4 cdka-1 flp-1 sbt-1 gar-1 twk-39 cfi-1 ubc-17 ccb-1 nlp-14 slo-2 pde-4 unc-9 snt-1 unc-104 unc-77 F21D12.3 twk-17 unc-53 unc-47 flp-9 syd-1 unc-10 lad-2 unc-16
